Panel: Hereditary Neuropathy
Organism: Homo sapiens
Source: PanelApp Australia gene panels (green: diagnostic grade; amber: borderline; red: low evidence) (part 1 of 2)
This panel contains genes that cause the following hereditary neuropathies in isolated forms or part of a complex phenotype, including complex neurological phenotypes, metabolic and syndromic disorders: - Charcot-Marie-Tooth disease or hereditary motor/sensory neuropathy (HMSN) - distal hereditary motor neuropathy (dHMN) - distal spinal muscular atrophy (dSMA) - hereditary sensory and autonomic neuropathy (HSAN) - small fibre neuropathy (SFN),
Parent terms: is a Neurology and neurodevelopmental disorders

Genes on the panel (307):
- POLR3A: green, (monoallelic; peripheral neuropathy, MONDO:0005244, POLR3A-related) PMID:31637490 PMID:30414627
- GNE (glucosamine (UDP-N-acetyl)-2-epimerase/N-acetylmannosamine kinase): amber, (biallelic; GNE-related motor neuropathy MONDO:0100546) PMID:33094863
- PLP1: amber, (x-linked; Pelizaeus-Merzbacher disease (MIM#312080)) PMID:20301361 PMID:11872612
- ASAH1: green, (biallelic; Spinal muscular atrophy with progressive myoclonic epilepsy (MIM#159950)) PMID:27026573 PMID:22703880
- JAG1: green, (monoallelic; Peripheral neuropathy) PMID:32065591 PMID:25707699
- EMILIN1: amber, (monoallelic; Neuronopathy, distal hereditary motor, type X, MIM# 620080; Peripheral neuropathy) PMID:31978608 PMID:26462740
- DNAJC3: green, (biallelic; Ataxia, combined cerebellar and peripheral, with hearing loss and diabetes mellitus, MIM# 616192) PMID:25466870 PMID:32738013
- ABCD1: green, (x-linked; Adrenomyeloneuropathy, adult (MIM#300100); Adrenomyeloneuropathy, spastic paraparesis, adrenal insufficiency, axonal sensory-motor neuropathy, sphincter disturb) PMID:20301491
- COQ7: green, (biallelic; Neuronopathy, distal hereditary motor, autosomal recessive 9, MIM# 620402) PMID:36758993
- TWNK: green, (both monoallelic and biallelic; Perrault syndrome (MIM#616138); Progressive external ophthalmoplegia with mitochondrial DNA deletions, autosomal dominant 3, MIM# 609286) PMID:25254289 PMID:25355836
- NAMPT: red, (biallelic; hereditary motor and sensory neuropathy MONDO:0015358) PMID:41004591
- BSCL2: green, (monoallelic; Neuropathy, distal hereditary motor, type VC, MIM# 619112) PMID:14981520 PMID:15732094
- COA7: green, (biallelic; Spinocerebellar ataxia, autosomal recessive, with axonal neuropathy 3, MIM#618387) PMID:29718187 PMID:27683825
- FBXO38: amber, (monoallelic; Neuronopathy, distal hereditary motor, type IID, 615575; dHMN/dSMA)
- IGHMBP2: green, (biallelic; HMSN, dHMN/dSMA; Charcot-Marie-Tooth disease, axonal, type 2S 616155) PMID:25439726
- DARS2: green, (biallelic; Charcot-Marie-Tooth disease, axonal, type 2LL, MIM# 621485) PMID:20506600 PMID:19592391
- MADD: green, (biallelic; hereditary sensory and autonomic neuropathy (HSAN) MONDO:0015364) PMID:32761064
- CPOX: green, (monoallelic; Coproporphyria, MIM#121300; Harderoporphyria, MIM#121300)
- SOX10: green, (monoallelic; PCWH Syndrome (MIM#609136; MONDO:0012198)) PMID:15004559
- DNMT1: green, (monoallelic; Hereditary sensory neuropathy-deafness-dementia syndrome, MONDO:0013584) PMID:22328086 PMID:23904686
- APTX: green, (biallelic; Ataxia, early-onset, with oculomotor apraxia and hypoalbuminemia (MIM#208920)) PMID:11586299
- COX18: green, (biallelic; Mitochondrial complex IV deficiency, nuclear type 25, MIM# 621487; Charcot-Marie-Tooth disease, axonal, type 2MM, MIM# 621488) PMID:37468577 PMID:40830826
- SH3BP4: red, (monoallelic; HMSN) PMID:24627108
- AP5Z1: green, (biallelic; AP5Z1-related neuropathy; hereditary spastic paraplegia 48, MONDO:0013342) PMID:27606357 PMID:26085577
- VAPB: green, (monoallelic; Adult proximal spinal muscular atrophy, autosomal dominant; dHMN/dSMA) PMID:15372378 PMID:32162544
- PDHA1: green, (x-linked; Primary Pyruvate Dehydrogenase Complex Deficiency MIM 312170) PMID:36693417 PMID:33661577
- MTRFR: green, (biallelic; Spastic paraplegia 55, autosomal recessive, MIM#615035; HMSN) PMID:20301682 PMID:23188110
- CYP7B1: green, (biallelic; Childhood to adult-onset spastic paraplegia and bladder dysfunction, periventricular white matter abnormalities on MRI, one patient described with SNCV)
- TTPA: green, (biallelic; Ataxia with vitamin E deficiency; Early-onset ataxia and sensory axonal neuropathy similar to Friedreich s ataxia, head titubation, normal fat absorption unlike)
- TOP3A: green, (biallelic; progressive external ophthalmoplegia with mitochondrial DNA deletions, autosomal recessive 5, MONDO:0020845) PMID:37013609 PMID:29290614
- AP1S1: green, (biallelic; MEDNIK Syndrome (MONDO:0012251, MIM#609313); Congenital-onset, Mental retardation, Enteropathy (severe congenital diarrhoea), Deafness, sensory-motor Neuropathy) PMID:30244301 PMID:23423674
- NFASC: amber, (biallelic; neurodevelopmental disorder with central and peripheral motor dysfunction, MONDO:0032698) PMID:31501903
- CTDP1: green, (biallelic; Congenital cataracts, facial dysmorphism, and neuropathy (MIM#604168)) PMID:20301787
- NAGLU: amber, (monoallelic; ?Charcot-Marie-Tooth disease, axonal, type 2V, 616491; HSAN/SFN)
- LITAF (lipopolysaccharide induced TNF factor): green, (monoallelic; Charcot-Marie-Tooth disease, type 1C, MIM# 601098; MONDO:0010995) PMID:12525712 PMID:19541485
- PRX: green, (biallelic; Charcot-Marie-Tooth disease type 4 MONDO:0018995) PMID:11133365 PMID:11157804
- SPAST: green, (monoallelic; Spastic paraplegia 4, autosomal dominant; Spasticity)
- KIF5A: green, (monoallelic; Hereditary Neuropathies; HMSN) PMID:30057544 PMID:29892902
- SBF1: green, (biallelic; Charcot-Marie-Tooth disease, type 4B3 , MIM#615284; MONDO:0014117) PMID:23749797 PMID:23749797
- AMPD2: red, (biallelic; Global developmental delay, spasticity, seizures, dysmorphic facies, axonal neuropathy, agenesis of the corpus callosum and cerebellar hypoplasia on MRI) PMID:27066553
- DNM1L: green, (monoallelic; encephalopathy due to mitochondrial and peroxisomal fission defect, MONDO:0054865) PMID:41244260 PMID:38481935
- IQGAP3: red, (monoallelic; Hereditary neuropathy) PMID:32341455
- GDAP1: green, (both monoallelic and biallelic; Charcot-Marie-Tooth disease, axonal, type 2K 607831, MIM# Charcot-Marie-Tooth disease, axonal, with vocal cord paresis, MIM# 607706; Charcot-Marie-Tooth disease) PMID:16172208 PMID:21753178
- NGLY1 (N-glycanase 1): green, (biallelic; Congenital disorder of deglycosylation 1 (CDDG1) (MIM#615273); Developmental delay, choreoathetosis, alacrimia, seizures, microcephaly, transaminitis, neuropath) PMID:22581936 PMID:27388694
- HSPB8 (heat shock protein family B (small) member 8): green, (monoallelic; HMSN, dHMN/dSMA; Neuropathy, distal hereditary motor, type IIA, 158590) PMID:15122253 PMID:15565283
- PHYH: green, (biallelic; Refsum Disease MIM#266500) PMID:2433405 PMID:20301527
- CD59: green, (biallelic; Hemolytic anemia, CD59-mediated, with or without immune-mediated polyneuropathy	612300) PMID:24382084 PMID:23149847
- SLC25A19: green, (biallelic; Progressive demyelinating neuropathy with bilateral striatal necrosis MONDO:0013382) PMID:20301539
- ADPRS: green, (biallelic; Neurodegeneration, childhood-onset, stress-induced, with variable ataxia and seizures (MIM#618170)) PMID:30100084 PMID:30401461
- NARS1: green, (both monoallelic and biallelic; Neurodevelopmental disorder with microcephaly, impaired language, and gait abnormalities (NEDMILG), MIM#619091; Neurodevelopmental disorder with microcephaly, i) PMID:32738225
- MT-CO2: green, (mitochondrial; Mitochondrial respiratory chain complex deficiency, MONDO:0000066, MT-CO2-related) PMID:34325999 PMID:30315213
- EGR2: green, (both monoallelic and biallelic; Charcot-Marie-Tooth disease, type 1D 607678 AD; Dejerine-Sottas disease 145900 AD, AR) PMID:11523566 PMID:31852952
- ERCC6: green, (biallelic; Cockayne syndrome, type B MIM#133540) PMID:25453614 PMID:20301516
- SETX: green, (both monoallelic and biallelic; dHMN/dSMA; Amyotrophic lateral sclerosis 4, juvenile MIM# 602433) PMID:23129421 PMID:16644229
- NIPA1: green, (monoallelic; Spastic paraplegia 6) PMID:21419568
- PNPT1: green, (both monoallelic and biallelic; combined oxidative phosphorylation defect type 13, MONDO:0013977; spinocerebellar ataxia type 25, MONDO:0012103) PMID:39924761 PMID:39899068
- BCKDHB: green, (biallelic; Maple Syrup Urine Disease, Metabolic encephalopathy, elevated branched chain amino acids in urine, acute axonal neuropathy)
- DDHD1: green, (biallelic; Hereditary spastic paraplegia 28, MONDO:0012256)
- NTRK1: green, (biallelic; hereditary sensory and autonomic neuropathy type 4 MONDO:0009746) PMID:20301726 PMID:11310631
- HEXB: green, (biallelic; Usually infantile-onset, developmental delay and cognitive decline, visual loss ( cherry red spot ), motor>sensory neuronopathy, hypometric saccades, adult-onse)
- MARS1: red, (monoallelic; HMSN; Charcot-Marie-Tooth disease, axonal, type 2U, 616280) PMID:23729695 PMID:24354524
- RAB7A (RAB7A, member RAS oncogene family): green, (monoallelic; Charcot-Marie-Tooth disease, type 2B, MIM# 600882; MONDO:0010949) PMID:12545426 PMID:17060578
- ABHD12: green, (biallelic; Polyneuropathy, hearing loss, ataxia, retinitis pigmentosa, and cataract MIM#612674) PMID:20797687 PMID:24697911
- POLR3B: green, (monoallelic; Charcot-Marie-Tooth disease, demyelinating, type 1I, MIM# 619742)
- TTC19: green, (biallelic; Mitochondrial complex III deficiency, nuclear type 2, MIM#615157) PMID:40946707 PMID:37927170
- PRPH: amber, (biallelic; Hereditary motor and sensory neuropathy MONDO:0015358, PRPH-related) PMID:20363051 PMID:15322088
- PIGG: green, (biallelic; PIGG-related hereditary neuropathy MONDO:0002316) PMID:41744056 PMID:39444079
- WNK1: green, (biallelic; HSAN/SFN; Neuropathy, hereditary sensory and autonomic, type II, MIM# 201300) PMID:15060842 PMID:15911806
- IBA57: green, (biallelic; hereditary spastic paraplegia 74, MONDO:0014644) PMID:39227420 PMID:25609768
- GLDN: green, (biallelic; lethal congenital contracture syndrome 11, MONDO:0014965) PMID:35740734 PMID:28726266
- PMM2: green, (biallelic; Neonatal-onset, leukodystrophy, abnormal serum glycoproteins, mental retardation, hypotonia, ataxia, retinitis pigmentosa, seizures, slowly progressive neuropat) PMID:20301507 PMID:20301289
- IFRD1 (interferon related developmental regulator 1): red, (monoallelic; Hereditary spastic paraplegia MONDO:0019064, IFRD1-related) PMID:29362493 PMID:19409521
- LRSAM1: green, (both monoallelic and biallelic; Charcot-Marie-Tooth disease, axonal, type 2P, MIM# 614436; MONDO:0013753) PMID:20865121 PMID:22012984
- ATM: amber, (biallelic; Ataxia-telangiectasia, MIM#208900; Childhood-onset progressive ataxia, conjunctival telangiectasia, sensory axonal neuropathy, chorea and dystonia, immunodefici) PMID:32259893 PMID:20301790
- VPS13A: green, (biallelic; VPS13A-related neurodegenerative disease, MONDO:0008695) PMID:41030128
- NEFH: green, (monoallelic; Charcot-Marie-Tooth disease, axonal, type 2CC, 616924; HMSN) PMID:30992180 PMID:27040688
- TRPV4: green, (monoallelic; HMSN, dHMN/dSMA; Hereditary motor and sensory neuropathy, type IIc, MIM# 606071)
- SCN11A: green, (monoallelic; Neuropathy, hereditary sensory and autonomic, type VII, MIM# 615548; MONDO:0014244) PMID:24036948 PMID:25118027
- SIGMAR1: green, (biallelic; ?Distal spinal muscular atrophy, autosomal recessive 2; dHMN/dSMA) PMID:31511340
- UBA1: green, (x-linked; dHMN/dSMA; Spinal muscular atrophy, X-linked 2, MIM# 301830) PMID:18179898 PMID:32181232
- TUBB3: green, (monoallelic; Fibrosis of extraocular muscles, congenital, 3A (MIM#600638); Neuropathy) PMID:20074521 PMID:34652576
- TECPR2: green, (biallelic; Spastic paraplegia 49, autosomal recessive; HSAN/SFN)
- HEXA: green, (biallelic; Usually infantile-onset, developmental delay and cognitive decline, visual loss ( cherry red spot ), motor>sensory neuronopathy, hypometric saccades, adult-onse) PMID:17015493 PMID:18642377
- SACS (sacsin molecular chaperone): green, (biallelic; Charlevoix-Saguenay spastic ataxia (MONDO:0010041; MIM#270550)) PMID:20301432 PMID:20876471
- SMN1: green, (biallelic; Spinal muscular atrophy-1, MIM# 253300; Spinal muscular atrophy-2, MIM# 253550)
- NDRG1: green, (biallelic; HMSN; Charcot Marie Tooth disease, type 4D, 601455) PMID:10831399 PMID:24136616
- WARS1: amber, (monoallelic; Neuronopathy, distal hereditary motor, type IX, MIM#617721) PMID:28369220 PMID:31321409
- MT-TV: green, (mitochondrial; Mitochondrial disease (MONDO:0044970), MT-TV-related) PMID:9450773 PMID:12056939
- ARPC3: amber, (monoallelic; Charcot-Marie-Tooth disease MONDO:0015626) PMID:36928819 PMID:26166300
- FGD4: green, (biallelic; Charcot Marie Tooth disease, type 4H, 609311; MONDO:0012250) PMID:17564959 PMID:31152969
- NAGA: green, (biallelic; Kanzaki disease, MIM#609242)
- HINT1: green, (biallelic; Neuromyotonia and axonal neuropathy, autosomal recessive, MIM# 137200; Gamstorp-Wohlfart syndrome, MONDO:0007646) PMID:22961002 PMID:33663550
- DEGS1: green, (biallelic)
- OPA1: green, (monoallelic; Optic atrophy plus syndrome (MIM#125250)) PMID:16240368 PMID:18065439
- ABCA1: green, (biallelic; Tangier Disease (MONDO:0008783; MIM#205400)) PMID:29582519 PMID:4165386
- SLC25A46: green, (biallelic; Neuropathy, hereditary motor and sensory, type VIB, MIM#	616505; Pontocerebellar hypoplasia, type 1E, MIM# 619303) PMID:26168012 PMID:27543974
- ARSA (arylsulfatase A): green, (biallelic; Metachromatic leukodystrophy, MIM# 250100; Severe late infantile form with mental retardation and severe course. Regression before 30 months)
- DHH: green, (biallelic; 46,XY gonadal dysgenesis-motor and sensory neuropathy syndrome, MONDO:0011766) PMID:31018998 PMID:29471294
- PMP2: green, (monoallelic; HMSN; Charcot-Marie-Tooth disease, demyelinating, type 1G, 618279) PMID:26257172 PMID:26828946
- SPTLC1: green, (monoallelic; Juvenile amyotrophic lateral sclerosis-27, MIM#620285; HSAN/SFN) PMID:11242114 PMID:11242106
- GBE1: green, (biallelic; Polyglucosan body disease, adult form MIM#263570; Late-onset, cognitive impairment, spasticity, sensory-motor axonal neuropathy, bladder dysfunction, cerebellar) PMID:23034915 PMID:1763891
- FDX2: amber, (biallelic; Mitochondrial myopathy, episodic, with optic atrophy and reversible leukoencephalopathy	(MIM#251900)) PMID:30010796 PMID:24281368
- FLVCR1: green, (biallelic; Ataxia, posterior column, with retinitis pigmentosa, MIM#	609033) PMID:21267618 PMID:21070897
- SUCLA2: amber, (biallelic; Mitochondrial DNA depletion syndrome 5 (encephalomyopathic with or without methylmalonic aciduria) (MONDO:0012791; MIM#612073)) PMID:20301762 PMID:35235001
- GAA: green, (biallelic; glycogen storage disease II, MONDO:0009290) PMID:39731073 PMID:34864681
- FAT3: amber, (biallelic; Peripheral neuropathy MONDO:0005244, FAT3-related) PMID:41937739 PMID:35853984
- ATAD3A: green, (monoallelic; Harel-Yoon Syndrome (MIM#6173183)) PMID:27640307
- PDYN: green, (monoallelic; Spinocerebellar ataxia 23 (MIM#610245); Cerebellar ataxia, sensory-motor axonal neuropathy) PMID:21035104
- SLC12A6: green, (both monoallelic and biallelic; Andermann syndrome; Hereditary Motor and Sensory Neuropathy with Agenesis of the Corpus Callosum) PMID:31439721
- HMBS: green, (monoallelic; Porphyria, acute intermittent MIM#176000; MONDO:0008294) PMID:31205461 PMID:20301372
- CNTNAP1: green, (biallelic; Hypomyelinating neuropathy, congenital, 3 (MONDO:0017049; MIM#618186)) PMID:29511323 PMID:27881385
- VCP: green, (monoallelic; Charcot-Marie-Tooth disease, type 2Y, MIM# 616687) PMID:25125609 PMID:25878907
- PTRH2: green, (biallelic; Infantile multisystem neurologic, endocrine, and pancreatic disease (IMNPED) (MIM#616263); Infantile-onset multisystem disease with intellectual disability, mic) PMID:25574476 PMID:27129381
- PNKP: green, (biallelic; Charcot-Marie-Tooth disease, axonal, type 2B2 (MIM#605589); Ataxia-oculomotor apraxia 4 (MIM#616267)) PMID:30039206 PMID:27066567
- NDUFS6: green, (biallelic; peripheral neuropathy MONDO:0020127) PMID:41683799 PMID:38549004
- PPOX: green, (both monoallelic and biallelic; Porphyria variegata, MIM#	176200; Variegate porphyria, childhood-onset, MIM# 620483) PMID:9811936 PMID:11286631
- SYT2: green, (monoallelic; Myasthenic syndrome, congenital, 7, presynaptic; HMSN) PMID:25192047 PMID:30533528
- EXOSC8 (exosome component 8): green, (biallelic; dHMN/dSMA; Pontocerebellar hypoplasia, type 1c, MIM# 616081) PMID:24989451
- B4GALNT1: amber, (biallelic; Spastic paraplegia 26, autosomal recessive (MIM#609195; MONDO:0012213)) PMID:20301682 PMID:23746551
- ATP1A1: green, (monoallelic; Charcot-Marie-Tooth disease, axonal, type 2DD,MIM# 618036; MONDO:0054833) PMID:29499166
- EXOSC9: green, (biallelic; Pontocerebellar hypoplasia, type 1D, MIM# 618065) PMID:30690203 PMID:29727687
- COX6A1: green, (biallelic; Charcot Marie Tooth disease, recessive intermediate D, MIM#616039; MONDO:0014467) PMID:25152455 PMID:26302975
- KLC2: green, (biallelic; Spastic paraplegia, optic atrophy, and neuropathy MIM#609541) PMID:26385635
- PLEKHG5: green, (biallelic; hereditary peripheral neuropathy MONDO:0020127, PLEKHG5-related) PMID:17564964 PMID:23777631
- ARHGEF10 (Rho guanine nucleotide exchange factor 10): amber, (monoallelic; ?Slowed nerve conduction velocity, AD, 608236; HMSN) PMID:14508709 PMID:21719701
- AGXT: green, (biallelic; Hyperoxaluria, primary, type 1, MIM#259900)
- MPZ: green, (both monoallelic and biallelic; Charcot Marie Tooth disease, dominant intermediate D, 60779; Neuropathy, congenital hypomyelinating, 605253) PMID:19293842
- NRCAM: green, (biallelic; neurodevelopmental disorder with neuromuscular and skeletal abnormalities, MONDO:0859236) PMID:36606341 PMID:35108495
- GALC (galactosylceramidase): amber, (biallelic; Krabbe Disease MIM#245200) PMID:20301416 PMID:21070211
- AFG3L2 (AFG3 like matrix AAA peptidase subunit 2): green, (biallelic; Spastic ataxia 5, autosomal recessive, MIM# 614487, MONDO:0013776; Early-onset spastic paraplegia, later myoclonic epilepsy, sensory-motor axonal neuropathy, at) PMID:22022284 PMID:25401298
- MTMR2: green, (biallelic; Charcot-Marie-Tooth disease, type 4B1, 601382; HMSN) PMID:10802647 PMID:16249189
- SH3TC2: green, (both monoallelic and biallelic; HMSN; Charcot Marie Tooth disease, type 4C, 601596) PMID:19744956 PMID:20220177
- ARHGAP19: green, (biallelic; Charcot-Marie-Tooth disease, axonal, type 2KK, MIM# 621466) PMID:41086021
- PEX12 (peroxisomal biogenesis factor 12): green, (biallelic; Peroxisome biogenesis disorder 3A (Zellweger), 614859; HMSN) PMID:24627108 PMID:33123925
- DGAT2: amber, (monoallelic; Charcot-Marie-Tooth disease, MONDO:0015626, DGAT2-related) PMID:26786738
- MT-ATP6: green, (mitochondrial; Mitochondrial complex V (ATP synthase) deficiency, MONDO:0014471, MT-ATP6-related) PMID:39677188 PMID:38549004
- TYMP: green, (biallelic; Mitochondrial DNA depletion syndrome 1 (MNGIE type); HMSN)
- GBA2: green, (biallelic; Spastic paraplegia 46, autosomal recessive, 614409; SPG46, Spastic paraplegia, cognitive decline, thin corpus callosum, ataxia, cataracts, bulbar dysfunction, a) PMID:20301682 PMID:23332917
- EXOSC3 (exosome component 3): amber, (biallelic; Pontocerebellar hypoplasia, type 1b; dHMN/dSMA)
- KARS1: amber, (biallelic; Charcot-Marie-Tooth disease, recessive intermediate, B (MIM#613641; MONDO:0013338)) PMID:20920668
- FIG4: green, (biallelic; Charcot-Marie-Tooth disease, type 4J, MIM# 611228; MONDO:0012640) PMID:17572665 PMID:21705420
- SBF2: green, (biallelic; HMSN; Charcot Marie Tooth disease, type 4B2, MIM#604563) PMID:12554688 PMID:15477569
- DNM2: green, (monoallelic; Charcot-Marie-Tooth disease, axonal type 2M, MIM# 606482; Charcot-Marie-Tooth disease, dominant intermediate B, MIM# 606482) PMID:15731758 PMID:17636067
- GJC2: green, (biallelic; Leukodystrophy, hypomyelinating, 2, MIM#	608804)
- NGF (nerve growth factor): green, (biallelic; HSAN/SFN; Neuropathy, hereditary sensory and autonomic, type V, MIM# 608654) PMID:14976160 PMID:20978020
- FAH: green, (biallelic; Tyrosinemia, type I, MIM#	276700)
- GLA: green, (x-linked; Cardiomyopathy; HSAN/SFN) PMID:19318041 PMID:22497776
- SURF1 (SURF1 cytochrome c oxidase assembly factor): green, (biallelic; Leigh syndrome, due to COX IV deficiency, 256000; HMSN)
- SORD: green, (biallelic; isolated hereditary neuropathy; Sorbitol dehydrogenase deficiency with peripheral neuropathy (SORDDPN), MIM#618912) PMID:32367058
- CYP27A1: green, (biallelic; Cerebrotendinous xanthomatosis MIM#213700) PMID:2019602
